Ehlers-Danlos syndrome kyphoscoliotic type 1
Danio rerio, Alliance of Genome Resources disease annotations

An Ehlers-Danlos syndrome that is characterized by severe muscle hypotonia at birth, generalized joint laxity, scoliosis at birth, and scleral fragility and rupture of the ocular globe and that has material basis in homozygous or compound heterozygous mutation in the gene encoding lysyl hydroxylase (PLOD1) on chromosome 1p36.

Identifier: DOID:0080734
Synonyms: cerebral gigantism nevo type; EDS6; EDS6A; EDS VI; Ehlers-Danlos syndrome, hydroxylysine-deficient; Ehlers-Danlos syndrome, kyphoscoliotic type
Parent terms: is a autosomal recessive disease; is a Ehlers-Danlos syndrome
Evidence codes: IEA electronic annotation

Associated genes (2):
- plod1a (procollagen-lysine, 2-oxoglutarate 5-dioxygenase 1a): implicated via orthology, IEA based on PLOD1 (Hsa)
- plod1b (procollagen-lysine, 2-oxoglutarate 5-dioxygenase 1b): implicated via orthology, IEA based on PLOD1 (Hsa)
